ZNF195 (zinc finger protein 195)
Homo sapiens, ChEA3 tissue library, ovary

Content: genes co-expressed with the factor in samples of this tissue

Co-expressed genes (300):
PDHA1, TIAL1, TGFBR1, FAM204A, GABPB1, RRM1, HIGD2A, IGFL1P1, PCNP, PRPS2, ARV1, MT-ND4L, MRPS30, GKN2, NDUFA1, PGAP2, RP11-470B22.1, BMP2, CD55, EIF2S3, VCF2, RPS24P17, LAMTOR3, MRPL48, LSM5,
NXT2, KRABD4, RPL34, PPA1, MRPS21, TXNL1, PDCL2P2, OR7E87P, TPD52, TM4SF1, MYNN, TRMT10C, RPS27, ZDHHC6, SSU72P6, RP4-620F22.3, COA6, KRCC1, NPC2, CIAPIN1P, ZSCAN31, UXT, H3-3A, FAM166AP4, COPS2,
HIBCH, RP11-298A10.2, STMP1, GTF3A, PRDX3P3, FBXO3, FAM133B, EIF3M, HAX1, SLC12A3, ILF2, ZRANB2, SCNM1, LTAP1, RP11-748H22.2, NUP42, UBE2A, RP11-465B22.3, RPL21P13, DDX47, MRPS17, LYRM1, MRPL32, BRIX1, COX6A1,
GNL3L, ZNF271P, PIGC, ELOC, HMGB1, MBD3L1, RAMAC, RP11-748H22.1, ATP6V1G1, EIF4E, SMS, NIT2, PNPT1, COX7A2L, IFNW1, IKZF5, ZMYM6, ARF4, TMED2, TUBB8P10, IER3IP1, SMN1, TMEM267, PTCD3, ITGB1BP1,
MRPL42, SARNP, PAN3, MAGEB2, MEAF6, PPP1CB, RPL36A, RP11-536C10.17, DERL2, MYPN, PAGE1, FASTKD2, CFAP36, SNX16, COG2, MTCO1P12, NDUFA5, ARL14EP, MRPL47, PGK1, YAP1, ATP6AP2, MTND3P22, GNL2, C2orf66,
GLP2R, TIMM17B, PSMD10, FASTKD1, GPHRB, DPY30, CACYBP, CPS1, ZNF16, IL1RAP, DEGS1, ABHD17C, MOB4, CEPT1, BTG3, NIPSNAP2, SRP9, RBM39, PAIP1, CCDC34P1, SRSF3, SUCLG1, RINT1, SUB1, ZBTB33,
CHMP2B, GSG1L2, CRIPT, TPRKB, APOO, SEC61G, NNT, SEC22B, ZMYM5, APOOL, OFD1, YAE1, CTB-50L17.2, ARL6IP5, RBM7, SELENOK, POLR2K, OSGEPL1, TRIT1, TMBIM4, SINHCAF, CCNT2, NCK1, SDE2, RSL1D1,
UBE2N, S100A13, SPCS1, PPP2R5C, CDC42, ACOT13, NAA20, MTERF1, RBBP4, ATP5MK, RPL39, NDUFAF5, BROX, ERO1A, ZNF138, ING3, STX8, NT5C3A, CWC22, SKP1, RBM48, TADA1, HAUS6, OSTC, SDHC,
GORAB, MAP3K13, BACE2, VPS45, MRPS18CP6, BST2, CTD-2206G10.2, UBE2B, MRPL33, RRAGB, EXOSC8, MAGEA3, RPL15, BZW1, IFTAP, PDCD10, SMU1, TFB2M, SERPINB1, TMEM60, ATP5MF, GABARAPL2, IMMP2L, MAGEA1, HNRNPH1,
ATP5PO, C4BPB, KIF9, NPY4R2, GGCT, UFM1, ZNF143, MTPAP, CCL20, CLEC2B, HSBP1L1, PRDX4, MAGEA6, SERF2, RP11-462D18.2, HSPE1, SDHAF3, RP11-488L18.6, SEC11C, RPL21, MTATP6P1, UFC1, C6orf62, GNG5, FOXN2,
NME5, RP11-666O2.5, TLK1, ATP5PB, COPS5, SUMO1, TEX46, CSAG4, PLP2, MTARC1, EMC4, MTIF3, COX16, DAP3, C5orf15, RP11-167N24.3, GS1-388B5.2, RBIS, MIMS1, HIGD1A, DAD1, COMMD9, SMIM22, SFT2D1, VTA1P2,
COXFA4, PLSCR1, GTF3C3, C1D, GOLT1B, ORMDL1, DRAM2, AMD1P1, PSMA6, FAM162A, RP11-258C19.4, CLDND1, MOSPD1, POLD2P1, ACYP1, NUP155, FUNDC1, PPHLN1, C5orf22, RPS26P49, RAB5A, PRELID3B, UTP11, DGUOK, ATAD1
